Organism: Schizosaccharomyces pombe
Source: Gene Ontology annotations
Aspect: biological process
Evidence codes: IBA biological aspect of ancestor; IEA electronic annotation; IMP mutant phenotype; ISO sequence orthology

Genes annotated directly (9):
- atg20 (sorting nexin Atg20): involved in, IMP PMID:27737912; IBA
- sec231 (COPII cargo receptor subunit Sec23a): involved in, ISO
- scs2 (VAP family protein): involved in, IMP PMID:32735772; IEA
- atg5 (autophagy-associated protein Atg5): involved in, IMP (happens during cellular response to nitrogen starvation) PMID:27737912
- epr1 (ATPase co-chaperone protein): involved in, IMP (happens during response to endoplasmic reticulum stress) PMID:32735772
- atg2402 (autophagy associated protein): involved in, IMP PMID:27737912; IBA
- hva22 (ER membrane organization protein, HVA22/TB2/DP1 family protein): involved in, IMP (happens during cellular response to nitrogen starvation) PMID:37191320; IMP (happens during cellular response to nitrogen starvation) PMID:37939137; IMP (happens during response to endoplasmic reticulum stress) PMID:37939137
- scs22 (VAMP/synaptobrevin-associated protein family protein): involved in, IMP PMID:32735772; IEA
- atg24 (autophagy associated protein Atg24): involved in, IMP PMID:27737912; IBA

Genes annotated directly: involved in, IBA (4):
atg1 atg11 atg2 atg9

GO term: reticulophagy
The selective autohagy process in which parts of the endoplasmic reticulum are loaded into autophagosomes, delivered to the vacuole, and degraded in response to changing cellular conditions.
Identifier: GO:0061709
Synonyms: autophagy of the endoplasmic reticulum; autophagy of the ER; endoplasmic reticulum autophagy; ER autophagy; ER-phagy
Parent terms: is a macroautophagy
